Gene list: peri
Species: Homo sapiens
Database: Harmonizome dataset GeneRIF Biological Term Annotations
Set type: biological term
Association: gene-biological term associations from literature-supported statements describing functions of genes
Measurement: association by literature curation

Genes (7):
- TNFRSF11A (TNF receptor superfamily member 11a)
- TNFRSF11B (TNF receptor superfamily member 11b)
- NPPB (natriuretic peptide B)
- LRP5 (LDL receptor related protein 5)
- TNFSF11 (TNF superfamily member 11)
- CYP19A1 (cytochrome P450 family 19 subfamily A member 1)
- SHBG (sex hormone binding globulin)
